Organism: Homo sapiens
Source: Orphanet rare diseases and associated genes

Associated genes (3):
- SDHA (succinate dehydrogenase complex flavoprotein subunit A): major susceptibility factor, PMID:26173966
- SDHB (succinate dehydrogenase complex iron sulfur subunit B): major susceptibility factor, PMID:26173966
- SDHC (succinate dehydrogenase complex subunit C): major susceptibility factor, PMID:26173966

Disease: Carney triad
A rare non-hereditary condition characterized by gastrointestinal stromal tumors (GIST, intramural mesenchymal tumors of the gastrointestinal tract with neuronal or neural crest cell origin), pulmonary chondromas and extraadrenal paragangliomas.
Identifier: ORPHA:139411
Parent terms: is a Multiple polyglandular tumor; is a Inherited cancer-predisposing syndrome
